Gene set: bag5
Species: Homo sapiens
Database: Harmonizome dataset GeneRIF Biological Term Annotations
Description: BCL2-associated athanogene 5. The protein encoded by this gene is a member of the BAG1-related protein family. BAG1 is an anti-apoptotic protein that functions through interactions with a variety of cell apoptosis and growth related proteins including BCL-2, Raf-protein kinase, steroid hormone receptors, growth factor receptors and members of the heat shock protein 70 kDa family. This protein contains a BAG domain near the C-terminus, which could bind and inhibit the chaperone activity of Hsc70/Hsp70. Three transcript variants encoding two different isoforms have been found for this gene. [provided by RefSeq, Jul 2008] (NCBI Entrez Gene Database, 9529)
Set type: biological term
Association: gene-biological term associations from literature-supported statements describing functions of genes
Measurement: association by literature curation

Genes (8):
BAG5, BCL2L11, BCLAF1, CASP9, PINK1, PRKN, SNCA, STUB1
